Phenotype: decreased mature rRNA level
Species: Schizosaccharomyces pombe
Database: PomBase single-locus phenotype annotations
Description: A cell phenotype observed in the vegetative growth phase of the life cycle in which the amount of mature ribosomal RNA (rRNA) measured in a cell is lower than normal. Total rRNA or a specific rRNA may be affected.
Identifier: FYPO:0006470
Synonyms: decreased mature ribosomal RNA level; decreased mature rRNA level during vegetative growth; decreased mature rRNA transcript level; reduced mature rRNA level
Parent terms: is a decreased RNA level during vegetative growth; is a altered mature rRNA level during vegetative growth

Genes whose perturbation gives this phenotype (7):
- cbf11 (DNA-binding transcription factor, CBF1/Su(H)/LAG-1 family Cbf11): cbf11delta (deletion, quantitative PCR) PMID:38482739
- gad8 (serine/threonine protein kinase (AGC family) Gad8): gad8delta (deletion, quantitative PCR) PMID:41258116
- leo1 (RNA polymerase II-associated Paf1 complex protein Leo1): leo1delta (deletion, quantitative PCR) PMID:41258116
- sin1 (MAP kinase-interacting protein Sin1): sin1delta (deletion, quantitative PCR) PMID:41258116
- ste20 (target of rapamycin complex 2 subunit ste20): ste20delta (deletion, quantitative PCR) PMID:41258116
- tor2 (TORC1 serine/threonine protein kinase Tor2): tor2-L2048S (amino_acid_mutation, Not assayed or wild type, quantitative PCR) PMID:41258116
- wat1 (TOR complex subunit Wat1): wat1delta (deletion, quantitative PCR) PMID:41258116
